Organism: Homo sapiens
Source: Harmonizome dataset DISEASES Text-mining Gene-Disease Association Evidence Scores
Set type: disease
Association: gene-disease associations from automated text-mining of biomedical literature
Measurement: association by text-mining

Genes (221):
PDZD11, FLNC, OAF, PRTN3, HTRA3, CD79A, MUC5B, CD4, BPIFA1, CFTR, DCXR, IL5, SPEF2, KRTAP1-3, KRTAP1-1, BTK, IL1B, MS4A2, CXCL8, HSF4, RNASE3, CRP, PRAMEF10, MUC2, TNF,
DPCD, LYZ, DNAH11, DEFB4A, MPO, CXCL6, SERPINE2, PTGS1, PKD1L1, ZRANB2, BRI3, CPLX4, TRIM39, CCL17, LTC4S, DNAI1, DEFB1, NME7, SCYL1, ELANE, P4HTM, FLNA, LTF, CXCL5, TERF2,
CD209, CSF2, MUC7, ICAM1, IL4, SPAG16, SLC75A1, DNAH5, AK7, CAMP, METAP2, CTC1, ALB, CCL13, AOAH, SEPTIN2, MED28, DNAI2, CCL11, DYNC2H1, DNASE1, PDLIM2, PRRC2A, ASNS, CYSLTR2,
C1orf167, VCAM1, CD19, EMC3, TUBE1, TLR2, SEPTIN11, LAMB1, ATP12A, ATP4A, ZCCHC7, NPS, PPP1R9B, SERPINB4, PLG, RNASE2, CLPB, DYNLT1, UNC119, SIGLEC8, CR1, CLPP, MRO, SOD2, WDFY2,
CD68, DNAJC16, NCAM1, NFKBIA, TLR4, CAT, MGP, IGLV9-49, IL1A, JUN, SELE, NCOA1, IL3, CSF3, DEFA5, POMC, FOXJ1, RARS1, IL13RA1, CDON, NR3C1, CCR3, ARHGEF7, POSTN, PTGS2,
OCM2, IL6, PPIG, NT5C2, DNAH9, OCM, FAP, DPEP1, SMC1A, IFNG, PDE5A, POLB, CYP3A4, GPX5, AADACL3, SUMF2, GPX4, HES4, RENBP, MUC4, ITGAM, GPX1, CD80, HLA-C, POLL,
SLC5A8, TGFB1, NCF1C, NPTN, EPX, CD248, GM2A, MAPK14, NDUFS4, RD3, KIF21A, MTSS1, PGRMC1, IGLV3-10, CD99, MMP9, DOCK8, RING1, CARD9, OR2AG1, HRH1, ACE, LAMP3, NCF1, ATP6V0A2,
TUB, KRT13, GCLM, CYS1, SLC5A5, IL1R2, ACOT13, ALOX15, NKX6-2, RPS6KA1, CD86, IL2RA, CLCN3, TNKS, GNS, CLNK, TBXA2R, LY75, CDK11A, KCNA4, GOLPH3, CYP2B6, MAEA, MUC6, GYPA,
GAS6, LYVE1, MUC1, LDHA, IRF6, SLC25A16, GJB6, PDPN, F9, KMT2A, AVP, CTRL, C4A, FTL, FTH1, TAC1, SYP, UPK2, C5AR1, F8, ASRGL1

Set: sinusitis
A paranasal sinus disease involving inflammation of the paranasal sinuses resulting from bacterial, fungal, viral infection, allergic or autoimmune issues. Symptoms can include fever, weakness, fatigue, cough and congestion. There may also be mucus drainage in the back of the throat, called postnasal drip. (Human Disease Ontology, DOID_0050127)
